GO term: tRNA threonylcarbamoyladenosine modification
Species: Canis lupus familiaris
Database: Gene Ontology annotations
Description: The attachment of a carbonyl group and a threonine to the amino group of the adenine residue immediately 3' of the anticodon, in tRNAs that decode ANN codons (where N is any base).
Identifier: GO:0002949
Synonyms: t6A biosynthesis; t6A biosynthetic process; t6A tRNA modification; threonylcarbamoyladenosine anabolism; threonylcarbamoyladenosine biosynthesis; threonylcarbamoyladenosine biosynthetic process
Parent terms: is a tRNA modification
Aspect: biological process
Evidence codes: IBA biological aspect of ancestor; IEA electronic annotation

Genes annotated directly (3):
- OSGEPL1 (O-sialoglycoprotein endopeptidase like 1): involved in, IEA
- LOC100683646 (EKC/KEOPS complex subunit LAGE3-like): involved in, IEA
- OSGEP (O-sialoglycoprotein endopeptidase): involved in, IEA

Genes annotated directly: involved in, IBA; IEA (7):
TP53RK, LOC119868259, TPRKB, LAGE3, LOC612605, YRDC, A0A8I3Q0Z9
